Gilbert syndrome
Homo sapiens, Alliance of Genome Resources disease annotations

A bilirubin metabolic disorder that involves elevated levels of unconjugated bilirubin as bilirubin is not being conjugated as a result of reduced glucuronyltransferase activity.

Identifier: DOID:2739
Synonyms: Arias type hyperbilirubinemia; constitutional hyperbilirubinemia; constitutional liver dysfunction; Familial Nonhemolytic Jaundice; Gilbert's Disease; Gilbert's Syndrome
Parent terms: is a bilirubin metabolic disorder; is a Hereditary Hyperbilirubinemia
Evidence codes: IAGP association of genotype and phenotype

Associated genes (1):
- UGT1A1 (UDP glucuronosyltransferase family 1 member A1): implicated, IAGP
